Organism: Homo sapiens
Source: Harmonizome dataset GeneRIF Biological Term Annotations
Set type: biological term
Association: gene-biological term associations from literature-supported statements describing functions of genes
Measurement: association by literature curation

Genes (17):
- HTT (huntingtin)
- SDF4 (stromal cell derived factor 4)
- IRAK2 (interleukin 1 receptor associated kinase 2)
- NFKB1 (nuclear factor kappa B subunit 1)
- ATF6 (activating transcription factor 6)
- BFAR (bifunctional apoptosis regulator)
- VEGFA (vascular endothelial growth factor A)
- JUN (Jun proto-oncogene, AP-1 transcription factor subunit)
- STUB1 (STIP1 homology and U-box containing protein 1)
- EIF2AK3 (eukaryotic translation initiation factor 2 alpha kinase 3)
- MTHFR (methylenetetrahydrofolate reductase)
- ERN1 (endoplasmic reticulum to nucleus signaling 1)
- RHO (rhodopsin)
- ERN2 (endoplasmic reticulum to nucleus signaling 2)
- SERPINI1 (serpin family I member 1)
- TMBIM6 (transmembrane BAX inhibitor motif containing 6)
- HSPA5 (heat shock protein family A (Hsp70) member 5)

Gene set: ire1
